Organism: Mus musculus
Source: Alliance of Genome Resources curated wild-type expression
Aspect: anatomical structure

Genes expressed here (75):
- Acta1 (actin alpha 1, skeletal muscle): (TS23, RT-PCR) PMID:23201579
- Acta2 (actin alpha 2, smooth muscle, aorta): (TS23, RT-PCR) PMID:23201579; (TS24, immunohistochemistry) PMID:23201579; 1 more
- Adam17 (a disintegrin and metallopeptidase domain 17): (TS23, RT-PCR) PMID:24498290
- Adamts1 (ADAM metallopeptidase with thrombospondin type 1 motif 1): (TS23, RT-PCR) PMID:24498290
- Adh1 (alcohol dehydrogenase 1 (class I)): (TS26, RNA in situ) PMID:16047160
- Arhgef25 (Rho guanine nucleotide exchange factor 25): (TS25, immunohistochemistry) PMID:21663592
- Axin2 (axin 2): (TS21, RNA in situ) PMID:18367164
- Bmpr1a (bone morphogenetic protein receptor, type 1A): (TS23, RT-PCR) PMID:24498290
- Cdh1 (cadherin 1): (TS24, immunohistochemistry) PMID:18192284; (TS24, RNA in situ) PMID:12126948
- Cdh3 (cadherin 3): (TS24, RNA in situ) PMID:12126948
- Cryba1 (crystallin, beta A1): (TS23, RT-PCR) PMID:23201579
- Cryba2 (crystallin, beta A2): (TS23, RT-PCR) PMID:23201579
- Crygn (crystallin, gamma N): (TS23, RT-PCR) PMID:23201579
- Ctnnb1 (catenin beta 1): (TS23, immunohistochemistry) PMID:23201579
- Cxcl14 (C-X-C motif chemokine ligand 14): (TS22, RNA in situ) PMID:23727298
- Dkk2 (dickkopf WNT signaling pathway inhibitor 2): (TS23, RT-PCR) PMID:23201579; (TS23, RT-PCR) PMID:24498290
- Dlg1 (discs large MAGUK scaffold protein 1): (TS27, immunohistochemistry) PMID:23349879
- Efna1 (ephrin A1): (TS23, RT-PCR) PMID:23201579
- Egfr (epidermal growth factor receptor): (TS23, immunohistochemistry) PMID:18485343; (TS22, immunohistochemistry) PMID:18485343; 2 more
- Egr1 (early growth response 1): (TS23, immunohistochemistry) PMID:28778995
- Erbb2 (erb-b2 receptor tyrosine kinase 2): (TS23, RT-PCR) PMID:24498290
- F11r (F11 receptor): (TS24, immunohistochemistry) PMID:17118692
- Fgf7 (fibroblast growth factor 7): (TS23, RT-PCR) PMID:23201579
- Fgfr2 (fibroblast growth factor receptor 2): (TS24, RNA in situ) PMID:7655084; (TS23, RNA in situ) PMID:38921483; 2 more
- Flg (filaggrin): (TS26, immunohistochemistry) PMID:18367164
- Flrt2 (fibronectin leucine rich transmembrane protein 2): (TS23, RNA in situ) PMID:19635589
- Flrt3 (fibronectin leucine rich transmembrane protein 3): (TS23, RNA in situ) PMID:19635589
- Foxc1 (forkhead box C1): (TS22, RNA in situ) PMID:9545561
- Fras1 (Fraser extracellular matrix complex subunit 1): (TS22, RNA in situ) PMID:17240369
- Frem1 (Fras1 related extracellular matrix protein 1): (TS24, immunohistochemistry) PMID:17240369; (TS22, RNA in situ) PMID:17240369
- Gli1 (GLI-Kruppel family member GLI1): (TS23, RNA in situ) PMID:34353359
- Gli2 (GLI-Kruppel family member GLI2): (TS23, RT-PCR) PMID:24498290; (TS23, RT-PCR) PMID:23201579
- Grhl3 (grainyhead like transcription factor 3): (TS23, immunohistochemistry) PMID:18485343; (TS21, RNA in situ) PMID:18619436; 6 more
- Hck (Hck proto-oncogene, Src family tyrosine kinase): (TS25, immunohistochemistry)
- Ifitm1 (interferon induced transmembrane protein 1): (TS22, knock-in reporter) PMID:23115618
- Klf5 (Kruppel-like transcription factor 5): (TS24, RNA in situ) PMID:21600198; (TS27, RNA in situ) PMID:21600198; 2 more
- Krt17 (keratin 17): (TS23, RT-PCR) PMID:23201579
- Krt5 (keratin 5): (TS23, immunohistochemistry) PMID:12653252
- Krt6a (keratin 6A): (TS23, immunohistochemistry) PMID:18485343; (TS22, immunohistochemistry) PMID:18485343
- Krt71 (keratin 71): (TS23, RT-PCR) PMID:23201579
- Lgr4 (leucine-rich repeat-containing G protein-coupled receptor 4): (TS24, knock-in reporter) PMID:18487371
- Lmo4 (LIM domain only 4): (TS24, immunohistochemistry) PMID:18619436; (TS23, RNA in situ) PMID:18619436; 2 more
- Loricrin (loricrin cornified envelope precursor protein): (TS26, immunohistochemistry) PMID:18367164
- Mafb (MAF bZIP transcription factor B): (TS26, RNA in situ) PMID:15597194
- Map3k1 (mitogen-activated protein kinase kinase kinase 1): (TS23, RT-PCR) PMID:23201579; (TS23, knock-in reporter) PMID:23201579
- Mapk1 (mitogen-activated protein kinase 1): (TS23, immunohistochemistry) PMID:18485343; (TS22, immunohistochemistry) PMID:18485343
- Mapk3 (mitogen-activated protein kinase 3): (TS22, immunohistochemistry) PMID:18485343; (TS23, immunohistochemistry) PMID:18485343
- Meis2 (Meis homeobox 2): (TS22, RNA in situ) PMID:9337138
- Mir450b (microRNA 450b): (TS22, RNA in situ) PMID:22367714
- Mki67 (antigen identified by monoclonal antibody Ki 67): (TS23, immunohistochemistry) PMID:12653252
- Mybpc1 (myosin binding protein C, slow-type): (TS23, RT-PCR) PMID:23201579
- Mylpf (myosin light chain, phosphorylatable, fast skeletal muscle): (TS23, RT-PCR) PMID:23201579
- Notch1 (notch 1): (TS23, RT-PCR) PMID:24498290
- Nr3c1 (nuclear receptor subfamily 3, group C, member 1): (TS23, immunohistochemistry) PMID:12653252; (TS23, immunohistochemistry); 2 more
- Ofcc1 (orofacial cleft 1 candidate 1): (TS22, RNA in situ) PMID:19766735
- Osr2 (odd-skipped related 2): (TS22, RNA in situ) PMID:11520675
- Pdgfa (platelet derived growth factor, alpha): (TS22, knock-in reporter) PMID:25166724
- Penk (preproenkephalin): (TS23, RNA in situ) PMID:31638440
- Ppp1r13l (protein phosphatase 1, regulatory subunit 13 like): (TS23, immunohistochemistry) PMID:22928477; (TS24, immunohistochemistry) PMID:22928477; 1 more
- Ptch1 (patched 1): (TS23, RNA in situ) PMID:34353359
- Ptch2 (patched 2): (TS23, RNA in situ) PMID:34353359
- Ptk7 (PTK7 protein tyrosine kinase 7): (TS21, RNA in situ) PMID:20704721
- Rmdn3 (regulator of microtubule dynamics 3): (TS24, immunohistochemistry) PMID:18084773; (TS22, immunohistochemistry) PMID:18084773
- Rock2 (Rho-associated coiled-coil containing protein kinase 2): (TS23, immunohistochemistry) PMID:16098146
- Scrib (scribbled planar cell polarity): (TS23, RNA in situ) PMID:12499390
- Sfrp4 (secreted frizzled-related protein 4): (TS23, RT-PCR) PMID:23201579
- Shh (sonic hedgehog signaling molecule): (TS23, RNA in situ) PMID:12385751
- Tcf7l2 (transcription factor 7 like 2, T cell specific, HMG box): (TS23, RT-PCR) PMID:24498290
- Tfap2a (transcription factor AP-2, alpha): (TS23, RT-PCR) PMID:23201579
- Tfap2b (transcription factor AP-2 beta): (TS23, RNA in situ) PMID:31638440
- Tgfa (transforming growth factor alpha): (TS23, immunohistochemistry) PMID:18485343; (TS24, RNA in situ) PMID:8877107; 2 more
- Tmem26 (transmembrane protein 26): (TS23, RNA in situ) PMID:21980401
- Tnni2 (troponin I, skeletal, fast 2): (TS23, RT-PCR) PMID:23201579
- Tnnt3 (troponin T3, skeletal, fast): (TS23, RT-PCR) PMID:23201579
- Vangl2 (VANGL planar cell polarity 2): (TS27, immunohistochemistry) PMID:23349879; (TS23, RNA in situ) PMID:11709546; 1 more

Further genes annotated to more specific terms (1):
Lrrtm1

Structure: eyelid epithelium
Identifier: EMAPA:32758
Parent terms: is a eye epithelium; part of eyelid
Child terms with annotated genes: lower eyelid epithelium (7); upper eyelid epithelium (8)
